Disease: spinocerebellar ataxia 44
Species: Danio rerio
Database: Alliance of Genome Resources disease annotations
Description: An autosomal dominant cerebellar ataxia that has material basis in heterozygous mutation in the GRM1 gene on chromosome 6q24.
Identifier: DOID:0080286
Synonyms: SCA44
Parent terms: is a autosomal dominant cerebellar ataxia
Evidence codes: IEA electronic annotation

Associated genes (2):
- grm1b (glutamate metabotropic receptor 1b): implicated via orthology, IEA based on GRM1 (Hsa)
- grm1a (glutamate metabotropic receptor 1a): implicated via orthology, IEA based on GRM1 (Hsa)
